Organism: Mus musculus
Source: Mouse Genome Informatics, Mammalian Phenotype annotations of single-gene genotypes

Genes whose perturbation gives this phenotype (1):
- Cth (cystathionine gamma lyase): Cth<tm1Iish>/Cth<tm1Iish> PMID:20566639

Phenotype: cystathioninuria
excretion of excessive amounts of cystathionine in the urine
Identifier: MP:0030689
Synonyms: high urine cystathionine levels; increased urine cystathionine level
Parent terms: is a aminoaciduria; is a increased cystathionine level
